Signature: Breast_Rodningen08_18genes
Species: Homo sapiens
Database: GeneSigDB
Description: Table 2. List of predictive genes identified by PAM after a fractionated scheme of 3 ? 3.5 Gy  organized by biological function
Tissue: Breast
Study organism: Human
Platform: Custom cDNA Array
Source paper: PMID 17963910, Table21

Genes (15):
CDON, SLC1A3, CDC6, MT1X, MT1H, CCND2, ARID5B, LUM, NF1, MXRA5, CXCL12, C1S, MT1F, PLAGL1, DEGS1
